pattern recognition receptor activity
Danio rerio, Gene Ontology annotations

Combining with a pathogen-associated molecular pattern (PAMP), a structure conserved among microbial species to initiate an innate immune response.

Identifier: GO:0038187
Synonyms: PRR; PRR activity
Parent terms: is a signaling receptor activity
Child terms with annotated genes: lipopolysaccharide immune receptor activity (3); peptidoglycan immune receptor activity (1)
Aspect: molecular function
Evidence codes: IBA biological aspect of ancestor

Genes annotated directly: enables, IBA (15):
asgr1a asgrl1 cd209 colec12 dcsignlg illr2 illr3 nod1 pycard si:ch73-343l4.8 si:dkey-10c21.1 si:dkey-9i23.4 si:dkey-9i23.5 tlr8b vcana

Further genes annotated to more specific terms (4):
tlr4ba, tlr4bb, pglyrp6, tlr4al
